Organism: Sus scrofa
Source: Gene Ontology annotations
Aspect: molecular function
Evidence codes: IBA biological aspect of ancestor; IEA electronic annotation

Genes annotated directly (4):
- CHSY3 (chondroitin sulfate synthase 3): enables, IBA; IEA
- CHSY1 (chondroitin sulfate synthase 1): enables, IBA; IEA
- CHPF (chondroitin polymerizing factor): enables, IEA
- CHPF2 (chondroitin polymerizing factor 2): enables, IEA

GO term: N-acetylgalactosaminyl-proteoglycan 3-beta-glucuronosyltransferase activity
Catalysis of the reaction: N-acetyl-beta-D-galactosaminyl-(1,4)-beta-D-glucuronosyl-proteoglycan + UDP-alpha-D-glucuronate = beta-D-glucuronosyl-(1,3)-N-acetyl-beta-D-galactosaminyl-(1,4)-beta-D-glucuronosyl-proteoglycan + UDP.
Identifier: GO:0050510
Synonyms: N-acetylgalactosaminyl-proteoglycan 3-b-glucuronosyltransferase activity
Parent terms: is a glucuronosyltransferase activity
